regulation of skeletal muscle tissue growth
Mus musculus, Gene Ontology annotations

Any process that modulates the frequency, rate or extent of skeletal muscle growth.

Identifier: GO:0048631
Parent terms: is a regulation of developmental growth
Regulates: regulates skeletal muscle tissue growth
Child terms with annotated genes: negative regulation of skeletal muscle tissue growth (2); positive regulation of skeletal muscle tissue growth (6)
Aspect: biological process
Evidence codes: IMP mutant phenotype

Genes annotated directly (1):
- Dll1 (delta like canonical Notch ligand 1): involved in, IMP PMID:17194759

Further genes annotated to more specific terms (7):
Mstn, Tll2, Adrb2, Rps6kb1, Mtm1, Igf2, Actn3
